Organism: Arabidopsis thaliana
Source: Gene Ontology annotations
Aspect: cellular component
Evidence codes: IEA electronic annotation; ISS sequence or structural similarity; TAS traceable author statement

Genes annotated directly (3):
- psbH (photosystem II protein H): part of, TAS PMID:11113141
- PSBO1 (PS II oxygen-evolving complex 1): part of, IEA; ISS PMID:9802567
- PnsL3 (PsbQ-like 1): part of, TAS PMID:11719511; IEA

Genes annotated directly: part of, IEA (21):
AT1G76450 AT1G77090 AT2G28605 AT3G05410 AT3G63540 AT4G37230 AT5G27390 PnsL1 PnsL2 PPD1 PPD5 PPD6 PPL1 PQL3 PSB28 PSBO2 PSBP-1 PSBP-2 PSBQ-2 PSBQA PSBR

GO term: photosystem II oxygen evolving complex
A complex, composed of a cluster of manganese, calcium and chloride ions bound to extrinsic proteins, that catalyzes the splitting of water to O2 and 4 H+. In cyanobacteria there are five extrinsic proteins in OEC (PsbO, PsbP-like, PsbQ-like, PsbU and PsbV), while in plants there are only three (PsbO, PsbP and PsbQ).
Identifier: GO:0009654
Synonyms: OEC (PSII) complex; oxygen evolving complex
Parent terms: is a membrane protein complex; is a oxidoreductase complex; part of photosystem II; part of thylakoid membrane
